SOX10 (Homo sapiens): relations recorded in MSigDB transcription factor motif sets

SOX10 has its expression controlled by AR; CEBPB; E4F1; GABPA; GABPB2; GATA1; GATA3; LEF1; MAX; MAZ; MYC; PAX2; PAX3; PAX4; REL; RELA; REPIN1; SPZ1; SREBF1; TCF3; TFAP2A; TFAP2C; TFCP2; VDR; ZEB1.